# Encephalocele

Organism: Homo sapiens
Source: Rat Genome Database disease ontology annotations
Evidence codes: IAGP association of genotype and phenotype

Brain tissue herniation through a congenital or acquired defect in the skull. The majority of congenital encephaloceles occur in the occipital or frontal regions. Clinical features include a protuberant mass that may be pulsatile. The quantity and location of protruding neural tissue determines the type and degree of neurologic deficit. Visual defects, psychomotor developmental delay, and persistent motor deficits frequently occur.

Genes annotated directly (10):
- CC2D2A (coiled-coil and C2 domain containing 2A): IAGP from ClinVar PMID:16199547; IAGP from ClinVar PMID:18950740; IAGP from ClinVar PMID:19777577
- CEP290 (centrosomal protein 290): IAGP from ClinVar; IAGP from ClinVar PMID:16199547; IAGP from ClinVar PMID:16909394
- CPLANE1 (ciliogenesis and planar polarity effector complex subunit 1): IAGP from ClinVar PMID:25741868
- DNAI3 (dynein axonemal intermediate chain 3): IAGP from ClinVar PMID:29285825
- MEGF8 (multiple EGF like domains 8): IAGP from ClinVar PMID:25741868
- PIBF1 (progesterone immunomodulatory binding factor 1): IAGP from ClinVar PMID:25741868
- RERE (arginine-glutamic acid dipeptide repeats): IAGP from ClinVar PMID:25741868
- RPGRIP1L (RPGRIP1 like): IAGP PMID:17558409
- SZT2 (SZT2 subunit of KICSTOR complex): IAGP from ClinVar PMID:23932106
- TMEM17 (transmembrane protein 17): IAGP from ClinVar

Further genes annotated to more specific terms (18):
- TMEM107 (transmembrane protein 107)
- TCTN1 (tectonic family member 1)
- KIF14 (kinesin family member 14)
- TMEM216 (transmembrane protein 216)
- SET (SET nuclear proto-oncogene)
- SLC19A1 (solute carrier family 19 member 1)
- TCTN2 (tectonic family member 2)
- TMEM67 (transmembrane protein 67)
- MKS1 (MKS transition zone complex subunit 1)
- TMEM218 (transmembrane protein 218)
- PAK2 (p21 (RAC1) activated kinase 2)
- B9D1 (B9 domain containing 1)
- ALX4 (ALX homeobox 4)
- COL18A1 (collagen type XVIII alpha 1 chain)
- FTO (FTO alpha-ketoglutarate dependent dioxygenase)
- MSX2 (msh homeobox 2)
- B9D2 (B9 domain containing 2)
- SLC16A2 (solute carrier family 16 member 2)

Identifier: DOID:9000983
Synonyms: Acquired Encephalocele; Acquired Encephaloceles; Bifid Cranium; Bifid Craniums; Cephalocele; Cephaloceles
Parent terms: is a neural tube defect; is a enterocele
Child terms with annotated genes: parietal foramina (3); Meckel syndrome 12 (1); Meckel syndrome 1 (11); Meckel syndrome 2 (1); Meckel syndrome 3 (1); Meckel syndrome 4 (2); Meckel syndrome 5 (1); Meckel syndrome 6 (3); Meckel syndrome 13 (1); Knobloch Syndrome (4)
